Organism: Saccharomyces cerevisiae S288C
Source: Alliance of Genome Resources disease annotations
Evidence codes: IMP mutant phenotype; ISS sequence or structural similarity

Associated genes (1):
- VPS1 (dynamin-like GTPase VPS1): implicated, IMP PMID:37060997; IMP PMID:28357347; ISS based on DNM2 (Hsa) PMID:37060997; 1 more

Disease: centronuclear myopathy 1
An autosomal dominant centronuclear myopathy characterized by slowly progressive muscle wasting and weakness involving mainly the limb girdle, trunk, and neck muscles that has material basis in heterozygous mutation in DNM2 on 19p13.2.
Identifier: DOID:0111223
Synonyms: centronuclear myopathy, dominant; CNM1; MTMR14-RELATED CONDITION
Parent terms: is a autosomal dominant centronuclear myopathy; is a congenital structural myopathy
